# 2-acylglycerophosphocholine O-acyltransferase activity

Organism: Homo sapiens
Source: Gene Ontology annotations
Aspect: molecular function
Evidence codes: IDA direct assay; IEA electronic annotation

Catalysis of the reaction: 2-acyl-sn-glycero-3-phosphocholine + acyl-CoA = 1,2-diacyl-sn-glycero-3-phosphocholine + CoA.

Genes annotated directly (2):
- LPCAT4 (lysophosphatidylcholine acyltransferase 4): enables, IDA PMID:41740885; IEA
- LPGAT1 (lysophosphatidylglycerol acyltransferase 1): enables, IDA PMID:36049524; IEA

Identifier: GO:0047190
Parent terms: is a acyltransferase activity, transferring groups other than amino-acyl groups
